Organism: Homo sapiens
Source: Human Phenotype Ontology gene annotations

Genes with this phenotype in their diseases (1):
- RSPRY1 (ring finger and SPRY domain containing 1): Progressive spondyloepimetaphyseal dysplasia-short stature-short fourth metatarsals-intellectual disability syndrome (ORPHA:457395, frequent)

Phenotype: Fibular metaphyseal irregularity
Irregularity of the normally smooth surface of a metaphysis of a fibula.
Identifier: HP:0030293
Synonyms: Irregularity of wide portion of calf bone
Parent terms: is a Lower-limb metaphyseal irregularity
